Organism: Homo sapiens
Source: Gene Ontology annotations
Aspect: biological process
Evidence codes: IMP mutant phenotype

Genes annotated directly (1):
- DOCK8 (dedicator of cytokinesis 8): acts upstream of or within, IMP PMID:22006977

GO term: memory T cell proliferation
The expansion of a memory T cell population by cell division.
Identifier: GO:0061485
Parent terms: is a T cell proliferation
